microRNA set: DNAJC6
Species: Homo sapiens
Database: miEAA, miRTarBase mature

microRNAs (12):
- hsa-let-7a-5p
- hsa-let-7c-5p
- hsa-miR-1227-5p
- hsa-miR-26b-5p
- hsa-miR-3147
- hsa-miR-4260
- hsa-miR-4425
- hsa-miR-4455
- hsa-miR-486-3p
- hsa-miR-574-5p
- hsa-miR-6721-5p
- hsa-miR-6867-5p
